Organism: Homo sapiens
Source: DisGeNET, all sources
Class: Disease or Syndrome

Score below 0.1, mostly text-mined (8):
F5, MTHFR, KLK3, SERPINC1, COX8A, F2, CD46, SH2B2

Disease: Acquired thrombophilia
UMLS: C2585317
